Organism: Mus musculus
Source: miEAA, NPInter mature

microRNAs (2):
- mmu-miR-484
- mmu-miR-709

microRNA set: Gpc2
